Organism: Homo sapiens
Source: Enrichr library DisGeNET
Set type: genes associated with a disease
Resource: https://www.disgenet.org

Genes (11):
- TP63 (tumor protein p63)
- AP3B1 (adaptor related protein complex 3 subunit beta 1)
- UBR1 (ubiquitin protein ligase E3 component n-recognin 1)
- RMRP (RNA component of mitochondrial RNA processing endoribonuclease)
- LPAR6 (lysophosphatidic acid receptor 6)
- PDE4D (phosphodiesterase 4D)
- SLC17A5 (solute carrier family 17 member 5)
- PAH (phenylalanine hydroxylase)
- UROC1 (urocanate hydratase 1)
- UBE3A (ubiquitin protein ligase E3A)
- ESCO2 (establishment of sister chromatid cohesion N-acetyltransferase 2)

Set: Fair hair
